# NF-kappaB complex

Organism: Rattus norvegicus
Source: Gene Ontology annotations
Aspect: cellular component
Evidence codes: IEA electronic annotation; ISO sequence orthology

A protein complex that consists of a homo- or heterodimer of members of a family of structurally related proteins that contain a conserved N-terminal region called the Rel homology domain (RHD). In the nucleus, NF-kappaB complexes act as transcription factors. In unstimulated cells, NF-kappaB dimers are sequestered in the cytoplasm by IkappaB monomers; signals that induce NF-kappaB activity cause degradation of IkappaB, allowing NF-kappaB dimers to translocate to the nucleus and induce gene expression.

Genes annotated directly (1):
- Rps3l1 (ribosomal protein S3 like 1): part of, IEA

Genes annotated directly: part of, ISO (4):
Nfkb1, Rps3, Nfkb2, Rela

Identifier: GO:0071159
Parent terms: is a nuclear protein-containing complex
Child terms with annotated genes: NF-kappaB p50/p65 complex (2)
